Set: E2F1
Species: Homo sapiens
Database: Harmonizome dataset JASPAR Predicted Human Transcription Factor Targets 2025
Description: E2F transcription factor 1. The protein encoded by this gene is a member of the E2F family of transcription factors. The E2F family plays a crucial role in the control of cell cycle and action of tumor suppressor proteins and is also a target of the transforming proteins of small DNA tumor viruses. The E2F proteins contain several evolutionally conserved domains found in most members of the family. These domains include a DNA binding domain, a dimerization domain which determines interaction with the differentiation regulated transcription factor proteins (DP), a transactivation domain enriched in acidic amino acids, and a tumor suppressor protein association domain which is embedded within the transactivation domain. This protein and another 2 members, E2F2 and E2F3, have an additional cyclin binding domain. This protein binds preferentially to retinoblastoma protein pRB in a cell-cycle dependent manner. It can mediate both cell proliferation and p53-dependent/independent apoptosis. [provided by RefSeq, Jul 2008] (NCBI Entrez Gene Database, 1869)
Link: https://ncbi.nlm.nih.gov/gene/1869
Set type: transcription factor
Association: target gene-transcription factor associations predicted using known transcription factor binding site motifs
Measurement: association by computational motif search

Genes (1856):
H4C15, H3C7, H2AC11, PRCD, CT45A8, PPAN-P2RY11, CT45A7, MGRN1, CT45A10, PNPLA5, ATAD3A, H2AC12, MBNL3, AIDA, GART, SON, GTSF1, DDX17, ZNF653, TUBB, DHX40, SLC6A4, N4BP2L2, ADAMTS1, RBM15,
TTC16, ABCF1, FBXO45, RCHY1, H2BC4, RNASE1, FAM110A, TEX28, TKTL1, EEF1AKMT4-ECE2, ESX1, KIF27, CPA4, ARL17B, ST20-MTHFS, CRLF1, IFT140, RGS9BP, P2RY8, ARPC5L, CKM, WRAP73, ADRB3, MCL1, TCIRG1,
PLXND1, TMEM256, SYT10, RASGRF1, ITM2C, WDR37, ZCCHC17, SNRNP40, RBM39, GBE1, SLC35G1, SLC25A2, CLCN6, AK1, BTG3, HNRNPA2B1, NKX2-4, PSMB2, RNF103-CHMP3, LRRC42, DIP2A, EIF2A, PNPLA7, DHRS12, PIM3,
ARIH2, USP32, PPY, PXDN, CLPP, FOXRED1, SRPRA, CTSF, MED9, TRMT10C, ZKSCAN5, BTNL2, MTCH1, DUSP12, MARCKSL1, FOXI3, NLRP3, PMEPA1, DZIP1, HACL2, SMKR1, FAM120C, PDZD2, GCFC2, ZNF212,
GTF3C5, SAC3D1, RIOX1, RAB33B, TMEM238, TFDP2, AIPL1, TIMM44, TCF19, HP1BP3, CLASP1, FMC1-LUC7L2, CHD6, SLC7A14, PTPRN2, ZNF615, LAMTOR4, MAPRE2, LDHAL6B, TBC1D10A, PTRH1, INSYN2A, USP49, RORA, SRPK1,
H2AX, TM6SF1, GAREM2, DYNC2I2, ISY1-RAB43, NXPH2, NDUFS7, PBX4, GABRE, HORMAD1, TNFRSF18, SAP25, CRAMP1, FAM25G, PLIN4, TMEM87B, ALKBH2, VTA1, ANKHD1, SOX14, H2BC12, PPP2R5A, ZBED1, PNISR, B3GNT7,
RPL35, EEF2, E2F1, SHROOM1, MED29, PAF1, KANK1, MMAB, MCM7, UNG, OR4C5, PPP2CA, KLC3, ILF3, HIF1A, TTC9B, LONP1, CDK11B, LMAN1L, NSMCE4A, SSTR5, NELFB, ZNG1A, INTS7, DTL,
IER3, PDHX, CLSPN, SLC5A6, NPAT, ATM, SCMH1, LDAH, RBM12B, EIF4A3, RRAGD, CCDC166, IL17RD, GSC, DIDO1, NR2C2AP, SYPL1, GRID2, TCOF1, CT45A5, RPS17, BLVRB, PGAP1, ZNF547, SIGMAR1,
GALT, SOX18, PIAS3, ZFPM1, DONSON, ZBTB35, LVRN, IDI1, TMEM268, CHST12, EIF1AX, GSK3A, ACSF2, RMND5A, TBX18, LOC102724023, NACC1, RAB5IF, MECR, MYBPC2, HSDL1, DNAAF1, CTNND1, CREBZF, ACTR3B,
POC1A, NUDT16, NPAP1, CCDC120, BRAT1, WBP2, SPECC1, FBXW4, DUS3L, HCN4, LTBR, BRD1, RBMY1D, F3, ZC3H12B, ZC4H2, DSEL, ABHD12, MUSK, VSIG2, ARVCF, H3C13, CMTM2, MRPS34, WDR18,
ZNF346, UIMC1, CBX3, H2AC4, TLL2, PCOLCE2, PITRM1, SERBP1, AKIRIN2, H2AZ2, RBM14-RBM4, SMIM43, IFT25, PSMB10, KHDRBS3, CAPRIN1, CNBP, MAPK8IP1, LMBR1, HIP1, ZNF385B, FAM47E-STBD1, FBXO15, POLR1D, CAPN15,
DDX60L, DNPEP, PIDD1, SLC7A1, NUDT17, TNFRSF12A, CNGA1, CBR4, MAN2A1, CENPV, MAJIN, OR13C8, TSLIG3C, NPBWR2, CHPF, PROC, RFX7, TIGD3, LDAF1, H2AC6, TUT7, TSPYL5, RAVER1, NOM1, ELOF1,
FEZF1, SHISA7, PLSCR1, EPOR, RPL10L, DBX2, MPC1, EFS, HPSE, CENATAC, OR10Q1, PEMT, TUBA1C, HSD17B7, PSMD13, SIRT3, TMEM243, WTIP, TUBG1, KCNG1, DDTL, INSM1, RALGAPA2, CDK3, KRT38,
MORF4L2, NPB, DELE1, APRT, ZNF778, GSDMA, KIF20B, VDAC2, ACOT2, NDUFB10, DPY19L1, LHFPL3, METAP1, ADGRD2, GFER, TNS2, LRRC75B, PSMA7, ADARB2, CPNE2, MPND, DENND2C, RHPN2, DNAJC30, BUD23,
MANEAL, PXMP2, HMX3, NME6, NOXO1, CUX2, ZNF646, ZNF668, NKX3-2, WFDC3, DNTTIP1, IL12RB1, ARID4A, WNT7B, ZNF665, THAP7, TSLP, ZNF98, RNF4, STK32B, CC2D2A, EGR4, RIN3, HSF5, CPZ,
SHFL, SNRPE, SIGIRR, KCNK12, GOLGA6L4, NOA1, SOCS4, EIF5AL1, CENPVL3, TRPM5, APCDD1, A1BG, C2CD4B, PNKD, DGCR6L, VPS16, PEDS1, FUOM, ZNF367, IL13, TNFRSF1A, KDSR-DT, PADI3, SIRT7, PDZRN4,
LEKR1, GPR61, MKNK2, MLXIPL, AZIN2, COL1A1, ARHGEF39, NDE1, MARF1, RNF7, TMEM200B, F13A1, FOSL2, LBP, TP73, CLASP2, FAM135B, SRRM5, TEAD3, HNRNPAB, SEL1L3, RBMXL1, CBFB, FZD9, NSDHL,
C1QL1, SLC25A52, DEDD2, GGTLC1, TM9SF1, MRPL37, DPEP3, DISP3, NECAB3, NUDT9, IDH2, CAMSAP1, NRBF2, ZBTB24, SLC15A3, CYP4B1, ALG10B, UQCRC1, LRRC74A, STK39, DOK7, FNDC10, CYP17A1, CSTB, ASCC2,
ICMT, KCNH6, CHST15, RNF17, AOX1, PLEKHG2, TP53RK, SYCP2, ADCY8, REC8, RGL2, HOOK2, TWIST2, THEM5, SLC25A44, ALPK3, ZNF805, ZAR1L, CLDN6, CENPVL2, BOLA2B, UBE2Z, FKBPL, MORC3, KRTAP11-1,
NAF1, BLOC1S5, SMCO4, GDPD3, PHF7, TPTEP2-CSNK1E, SUMO2, HROB, OSCAR, NDUFA3, RUSC1, PSMC3IP, RRP1B, USP27X, SYNPO2L, SGK3, TMEM59L, GLO1, RIBC2, SMC1B, DPP6, PRM2, CHIA, CACNB2, IDH3B,
DOK6, ABCF3, USP9Y, KLHL12, COLEC11, GPER1, RPL7, NMBR, POLE2, LUZP4, NNAT, ANKHD1-EIF4EBP3, LCE4A, RBM4, ACOT4, SELENOH, POLR1B, SYVN1, ING3, MTFP1, MND1, DNAJC9, RPL23A, PDS5A, CASP8AP2,
DNAAF11, OPN1MW3, CALM3, PRDM4, SOD1, COLEC12, LTN1, TMEM187, SLFN13, COMMD4, SMCR8, PODN, TRIM32, OTOP2, SPIN2A, CCDC174, SPICE1, STXBP5L, MTFMT, TOPBP1, MZT2A, CADPS2, USH1G, ANKRD30A, NR2C1,
EXTL2, MAGEA4, ZNF79, RAI1, PWP1, FAM32A, ZIM2, PEG3, ECT2, SLC25A37, CCPG1, PIERCE2, ZPBP2, SPATA2, E2F2, NPR1, ORAI1, STYK1, ZNF875, SGSM1, POLA1, MAGEB10, ANKRD18B, FBXL3, LRCH1,
SLC41A2, DDX46, ZNF510, ZNF417, H1-10, MRPL12, SPTBN4, SOX3, RNASEH2A, XRCC4, PTPRU, ABHD18, RPUSD2, TELO2, ATP2C2, AGFG1, BLTP3B, PNMA6E, DOLPP1, CDK11A, PLK4, SLC25A21, IFT80, ST3GAL6, CCDC13,
SEPTIN2, OIT3, LAS1L, CUX1, MUL1, KRI1, PCDHA4, TRIP10, ACSS3, NAB2, SAMM50, HNF1A, RHOT2, RSRC1, ZNF518A, TFRC, NFATC2IP, NDUFS6, MRPL36, TRIR, MDC1, SLCO4C1, IQCC, RNF8, MTDH,
AP5Z1, AGPAT1, RNF5, HTRA2, HRAS, RPH3AL, DNAJC5, TMEM11, FCHO2, ACACA, TADA2A, ZNF598, QRFPR, C1QTNF6, FCHO1, DNAH5, MICB, MFSD8, STX5, DUSP9, ASXL1, RASGEF1B, KDM6A, MCUR1, TMEM205,
RAB3D, HSPA5, THAP8, WDR62, MAD2L1BP, SEC22C, TOR2A, CHERP, RPS27, CCT4, COMMD1, RAB6A, NAP1L1, SFXN3, FBXO5, RSAD2, ZNF75D, ZNF449, POLR1A, CFAP119, TBX6, POTEA, TMEM229B, VPS9D1, COX6A1,
FANCD2OS, RNASEK, NCBP1, TSTD2, IL6ST, RBM15B, SGMS2, PPIL1, GABPB1, CDKN2A, TUSC2, RPS15A, PSKH1, ARPC3, IRAK4, PUS7L, AASDH, KIF21A, TANGO2, BCL6, NOSIP, IQSEC1, ADPRM, WDR27, ARID5B,
NBPF10, OR10G6, UAP1, LINGO3, CD63, PLEKHD1, PDCD2L, USP9X, PHLDA3, ELOB, WDR53, ANKRD44, ZNF519, METTL21A, TAFA5, MRPL15, TVP23B, TIMM21, TRIM39, PDE5A, UNC5A, PHKA2, CTBS, ALKBH7, NRTN,
PTGES2, MANSC4, TCEAL5, MIDN, MOGAT3, PARN, GRM8, ONECUT2, EFNA5, CYREN, PRXL2B, BUB3, FAHD2A, ALPP, PPIG, PLA2G1B, RSAD1, RAB25, KIAA1217, LGMN, NPIPA2, LPAR1, HSPA9, KBTBD6, TMEM150A,
DDX39B, GFAP, RFTN1, GNG13, CT45A1, ARPC4-TTLL3, TSPAN31, TXLNG, GDNF, H2BC17, KANSL1, DOK1, NXN, ZNF524, FKBP2, HCFC1, CCDC92B, FAM133B, ERCC3, PEPD, TCEA2, OSBPL11, SORD, TMEM234, KLK6,
ARPC1B, ZNF680, B4GALT5, EXOSC1, ZDHHC16, LRRIQ4, FMO4, GNAI3, GSG1L, CD276, DCAF5, P4HA1, PYDC1, SPMAP2L, TRDMT1, STARD7, GLOD4, MRM3, PRKN, TMEM170B, SLC25A15, TRA2B, BCL11B, SRSF1, DRAM1,
SLC25A23, ERBB4, MCAT, CROT, HIRIP3, LCORL, MIPEP, TSR2, KIAA1191, PPP4R2, MESP1, AGO1, ZBED5, PRPH2, TPGS1, TNFRSF13C, LANCL3, MAGEF1, TBXA2R, DMPK, NENF, PKP1, PLLP, SMARCA5, FRYL,
ERC2, KIF11, IDE, ITGA11, LINC02210-CRHR1, TERF1, POMC, TRPT1, OGDH, RETREG3, GINS1, EFHC2, KCTD11, WWP2, PTPRR, SVIP, MCIDAS, PAAF1, GABBR2, PIP5KL1, GPR78, PSMC4, ATP5MG, NDC1, GABARAPL2,
HOXB9, CNOT3, RPS8, CENPQ, MMUT, MAGEB2, PLK5, MINPP1, WT1, TMEM237, SPATA31F1, MCOLN3, SUGP2, MED26, TEF, IRX3, BTBD18, TCAF2, IGLL1, ANKRD39, ANKRD23, GLOD5, FHOD1, DDX52, GRIN2C,
FXYD7, TRNAU1AP, MPZL2, KRTAP29-1, WFS1, SETD6, CHRM4, VCP, RDX, PGPEP1, ZNF554, KCTD16, YIPF5, FBXO39, ZNF688, RPL28, TRMT6, MYH7B, ID2, ELP5, WASF1, CDC40, LETMD1, RAB40C, MARK3,
CCT6A, PSPH, FAM110C, GALNT15, BMF, GPR158, ATP10D, DNAJB12, ZNF419, HSPA1L, EP300, B3GNT4, MED28, AKAP5, CIMAP1B, MT1E, TMEM198, KCNJ18, TUB, ARHGAP24, LAMC1, INAFM2, FNIP1, CHST14, SYNJ2,
SGSM3, LOXL3, FSTL1, CACNA1B, TXNL1, TMPPE, GLB1, SRARP, TANC1, ETV6, GIPC3, HOXB5, LRRC20, TFDP1, CRELD1, DNAJC4, YIPF1, LIN7B, COL6A2, DCAF12, MIA3, PNMA3, PGP, SLC34A1, TAS2R5,
FLII, XKRX, HERC3, DMWD, FUT5, TRPV3, CCDC194, LOC102724652, COL11A2, PRELID1, RAB24, MARCHF11, SMARCA2, PEAR1, MPDU1, LGI2, TRPV6, COBLL1, OGG1, YJU2, MRFAP1, HCK, TMEM270, RPL30, TUBA1B,
CCNL2, POLE, COG8, ZDHHC5, USO1, NKX1-1, DMRT1, GNB4, SSX4, ZBTB26, DBNDD1, ELL, NDUFA13, KIAA1143, TSSK6, PRR5, CUL7, CENPL, MAPK9, STIL, NCAPD2, AP1S1, CPT1C, PRR23C, MCU,
CDK18, AADAT, CELSR3, RSBN1, AMIGO3, CDC34, THTPA, DR1, AURKAIP1, CRISPLD1, SPATA17, FOXR1, WDR1, CNTN2, AKAP12, PHYHIPL, GLDN, ST6GALNAC1, TTC17, ANXA9, GFPT1, SAR1B, HAVCR2, ITK, IRS2,
TMBIM1, ATP9A, IL12B, WDR12, NBEAL1, FLT3, TMEM214, SH2D4A, RBPJL, ZMYND12, PPCS, TIMM23B, DERL3, UMAD1, NTAQ1, RPP14, CTHRC1, HTD2, FABP5, GOLGA7B, MIMS2, KCNAB3, CCDC43, MSANTD4, EFNB3,
ARMH4, PRKAG1, SYCP3, MYO9B, HAUS8, KIF26A, MON2, PTN, GALNT10, ITGA2, ZNF160, NDUFAF7, PRR15, LPCAT4, IFFO2, ARNT2, BCL2L1, MOB1B, INCA1, ALKBH5, TLE4, SERPINB6, KRT84, EDC4, MDFIC,
COL5A1, SPATA31H1, ELOVL1, ETS2, GPS1, NUP155, HES6, BACC1, MZT2B, CCDC59, METTL25, APPL2, DAXX, INHBB, UBXN1, PRKRIP1, MGST3, STOX1, PLXNA1, HSF1, BOP1, FOXD1, TRNP1, AHCYL2, IHH,
HCN2, FAABTP, IDH3G, RAPGEF2, OXGR1, ATXN7L3, FRRS1L, PRIMPOL, PGK2, TAS1R2, RAB8A, C5, EPCAM, DPYSL3, ARL11, SNF8, DGKI, FBXW2, LRRC26, PSMG1, AKAP8L, AAGAB, NMNAT2, PTK6, P4HB,
TMEM47, KIF1C-AS1, IPPK, VPS13C, MEGF11, OXCT1, IRX2, PPP1R7, TCTN3, KCNQ1, MYO1D, NUMA1, FGF22, DOCK2, CSNK1G1, PIN4, CYP2C9, NANOS1, PTGER3, KIAA0319L, CDC25B, CENPB, RPLP2, MLH1, EPM2AIP1,
ZDHHC1, CRMP1, SULT1A1, GUSB, CSF3, SCARF2, CPXM1, PKMYT1, ABCC1, ELF4, NEK4, RPS15, EEF1AKMT2, PCNA, CDS2, SLC27A6, TRAF3IP2, EIF4G2, MCM9, TMEM223, DNAH12, EIF4E, GPR62, MASP2, LEFTY1,
STK4, R3HDM2, CFAP99, LENG9, ZMYM2, CNOT1, SPPL2A, NAT16, JUP, OXA1L, TYSND1, SCRN2, PCDH15, FAM221A, GSPT1, WBP4, SLC10A1, CEP20, CEACAM16, NPC1L1, BRD8, KIF20A, FBXO43, TCEA3, VPS28,
SLURP2, GRB10, ARHGEF19, IMPA1, VEZT, FGD6, DNAJB1, SGTA, RFX1, TDRP, B4GALT1, USP51, UQCC2, CABLES1, SMYD1, NDUFB11, UBB, BNC2, SEC14L2, LCP2, ELP6, SMIM10L2B, IBA57, EPPK1, REXO1,
MTO1, CGAS, LURAP1, GUF1, TLR8, NPTN, PARP2, BEND5, ZNF407, CNTN1, MYH3, OTUD7B, TSPAN17, CETN2, R3HCC1, PAK4, PNMA6F, SND1, NANOS2, MICALL2, FBXW7, OBI1, TTC32, COPS6, WDFY4,
SUGP1, RPS4Y2, ATF7, GJA8, IFFO1, GPR176, CDH17, LDHD, PARVG, NAA30, KCNK1, C1QL3, KIAA2013, ST8SIA6, CEP131, CDK1, SOWAHB, H2BC11, TUBA1A, EXOSC9, FAM151B, GP9, ACSM5, THUMPD2, PSMG3,
ENO1, TMEM134, GOLPH3, BTRC, ARHGAP44, TBPL1, FRS2, GLIS1, MOGAT1, PLA2G4C, NCOR2, SRSF11, LRRC40, SHPK, GPRIN2, TDRD10, POLR3C, RNF115, GGH, ZCCHC3, DCPH1, H2BC3, ZNF587B, NUCB1, NQO2,
NGB, RPS11, GCSAML, KCNH7, SH3RF3, CTIF, ENSA, SLIT3, ZDHHC20, THSD8, MRPS24, KRT71, GP2, ZNF721, DNAH3, ACER2, SLC29A3, DHX29, MTREX, STX16, TENM4, CCHCR1, MAU2, ENHO, FAM237A,
IDNK, EPHB4, BEX2, TSC2, HELLS, NTHL1, SYNE3, SCRN3, CIRSR, NT5C3B, ASB18, PLA2R1, TEKTL1, ZNF260, PHTF2, UBE4B, MRPL16, CNBD2, CITED4, RNF186, DENND5B, ALG3, FAM185A, SPMAP1, ANGEL1,
PRUNE2, KIF1C, OTX1, SORT1, DHX8, SH3TC1, FLRT2, PNPO, CALR3, BABAM1, OSBPL10, CSAG3, ZNF143, ZNF774, GOLIM4, STON2, IFI6, DISC1, YTHDC2, USHBP1, KRT33B, H4C7, CEP43, POLR2B, IGF2BP2,
OR11L1, PRKACG, H2BC15, LDHC, USP4, KL, RIPK2, SLC38A8, PRPF38B, ASIC4, UPK3A, PHACTR2, CRACR2B, CHRNA3, SPOCD1, CERS6, NRP1, HAUS4, BEND4, NFYA, CHKB, MYBBP1A, WDR86, EIF3A, ATIC,
PCDHGA5, UGT8, FLYWCH1, TSR1, KIF3B, RBM5, KLHL10, SNX18, SEC14L3, CCM2, FAT2, GNAZ, BCAT2, EPB41L4B, NEFL, RNF113B, FAM187B, MAPK1, ADAMTSL5, PPP1R8, IQCE, RPLP1, KCNK18, CEP192, GRIK5,
KCND3, GPN2, HOMER2, ATP6V1F, AFG3L2, RBBP7, KIAA1671, MAN1A2, MYT1, RPL7L1, MPL, SIAH2, BAMBI, KRT72, CRB2, SLC37A4, MEGF9, CCDC158, S1PR3, MSI2, SMIM32, SEMA5A, RRM1, TMEM255A, OSGEPL1,
CLTB, FGD3, VRTN, ABCD4, SIGLEC12, DHDH, ZCCHC13, CCDC90B, PLPP1, LUC7L2, MAPRE1, FOXO6, GOLGA8M, DNAI2, MTUS1, STX17, PFN1, MROH8, PSCA, ALKBH1, SLIRP, IL1RAPL2, MLLT10, TSPY10, OR5M10,
AZU1, YLPM1, SEPTIN1, PPP1R21, CIMAP1D, TRA2A, RPP25, GLTPD2, GRSF1, SHC3, RCCD1, CCER2, ROGDI, TXN2, ASAH1, ERO1A, SNX31, YPEL4, ANTXRL, SLC25A20, HNRNPF, TPCN1, DRC10, WDR70, CGB2,
PIK3CB, FLVCR2, GRIN3B, PUSL1, IQSEC2, TBC1D26, RHOD, CWF19L1, VWA8, TP53BP1, OR2V1, VILL, ENOSF1, ADAM30, TBC1D2B, SH2D7, TIMP2, RAB3GAP1, HBG1, CCDC77, KDM5A, PCED1A, ZNF350, IL17C, FAM163A,
GTF2F1, ATN1, TSPAN14, GATD1, ARID4B, CGB1, TLX2, PLAAT1, FAF1, CDKN2C, STKLD1, RAD9B, VPS29, RANGAP1, INSL3, SEPTIN6, SLC12A8, RANBP9, MYZAP, VPS11, CMYA5, APAF1, IKBIP, HKDC1, SCAF1,
BMP8A, ZSCAN10, MCRS1, PRPF40B, GIGYF1, ZNF630, DET1, PPIL2, DGCR8, TNRC6B, ZIC1, SLC32A1, CER1, OXSR1, FHIP2B, VMP1, ZC3H6, RPL12, LRSAM1, SNURF, PLEKHA7, PDXK, LYG2, PDE8B, TGFB1,
NSMCE3, SUN5, GPHRA, API5, TRPV4, SLC29A4, GTF2A1, SPDYC, ZNF329, TUBA8, IFI30, BEX3, ANKRD54, EIF3L, GSDMD, IARS1, TCTN2, NSMF, ORM1, ORM2, POTEF, CWH43, PRKD2, EPSTI1, ODAD1,
ZBTB39, NAA10, LLGL1, PNRC2, HOXB13, JTB, ZMYND10, ZFTA, OAT, FARS2, LYRM4, B4GALT6, ERCC4, TESK2, FAM53A, CCNQ, MTARC2, DIAPH3, AKIP1, DENND2B, PLCB2, SCNN1G, TOR4A, BRME1, DOCK5,
NPFF, FOXI2, FAM184B, CYP26B1, DDX27, LTBP3, FTL, PAFAH1B1, NLGN3, ICAM2, ACAD9, EMC6, TAX1BP3, ABHD17A, CDIN1, POLD1, RCAN1, SENP3, ADAMTSL3, ST8SIA4, PHKG1, RAPGEF6, PHB1, TEX53, LSM14B,
OTUD4, UBAP1, PTRH2, KRT37, MYRF, SYCE2, GZMK, JMJD8, TASOR, LIMK2, RBM42, NEURL3, ENGASE, FGF8, KNDC1, MRPL20, WDHD1, MAP3K5, CHRNA5, ACOD1, SOCS2, CDK5RAP1, CCDC9, DOCK7, KYAT3,
RPL15, WDR45, TCF7L1, MBD3L2, RNF228, SETX, SMOX, LRRC75A, FXN, TANGO6, SCRIB, MCTS2, SPAG4, MOGAT2, PICK1, GBGT1, EZH2, PIP5K1C, OTOA, USP48, DEFA4, PVR, SSR1, PRELP, SIVA1,
GGACT, SET, TIMM17A, PDPK1, CNGA2, KIF17, GATA2, HSD11B2, LEMD1, ANKRD63, PREX1, SSBP2, TMC7, YIPF2, TIMM29, NELFA, ZNF628, VIL1, BRF1, ARL6IP4, PJVK, SALL3, KRTAP4-2, ZNF555, SLC16A13,
NEUROD1, SULT4A1, PPP1R1A, DPEP2, SS18L1, TBC1D14, ARL2BP, FAM174C, MCM6, POTEB3, TMX1, SRSF10, CDC25A, RBM46, TACR3, FBXW8, TPR, ODR4, INMT, PAN3, CDADC1, ABHD8, DDX18, POTEJ, SPIN2B,
VIM, SLC2A5, TOP3A, STK35, PRRC1, MCM5, ZSCAN29, PELP1, CKAP2, NCR2, ASMTL, EMC9, SFTPB, PPP2R2D, CCDC184, CCDC142, ARHGAP19, EBNA1BP2, MFAP1, BNIP3, ANGPTL6, SNAPC5, TMEM62, VAV1, HECTD1,
E2F7, SNX32, TRIM23, SELENOW, TP53, NUDT16L1, NECTIN4, TYW1, GARIN4, ZNF157, LOC100288966, SPC24, MSH3, DHFR, TMSB15B, PCDHAC2, SCRN1, TMEM167A, KCNJ3, SMC3, LCMT1, EZH1, MOGS, ITGB1BP1, CPSF3,
RPL14, RSPH3, ABCC8, TRIM37, PABIR2, KIRREL3, SLC30A7, GPR108, CCDC191, GABPB2, CDC42SE1, TSPYL1, KCNAB2, PDE10A, WNK2, CALB1, TFPI, LRRC38, IFITM5, PPP1R9B, NLGN2, CLPX, BPNT1, RAB42, STAB2,
LY9, TUBB4B, S100P, OSR1, TEX54, PLRG1, UBL3, ADGRG3, PEX10, UBE2V2, NCAPH2, BCLAF1, RHBDD3, CATSPER2, XKR5, ALDH7A1, PRDM10, AP1B1, DCAF15, CBX7, PPME1, C2CD3, ADAMTSL1, KHDC4, SRSF3,
SETD1A, SBF2, NMT2, MNS1, COL4A4, COL4A3
